Transcription factor: dpy-27 (Chromosome condensation protein dpy-27)
Species: Caenorhabditis elegans
Database: UniBind robust binding sites
Method: ChIP-seq peaks with a well-placed motif match, within 500 bases of a transcription start site

Genes with a site, most supported first (2860):
T26C11.t1, asb-2, epg-7, phf-34, F17E5.2, C31E10.5, C31E10.6, eor-2, T20F7.1, F12F6.1, sor-3, C04E7.t1, C04E7.7, dve-1, rund-1, T04G9.4, lgl-1, ZC13.1, tbc-11, pifk-1B, apm-3, F55A4.11, F55A4.12, mksr-1, rme-6,
pigx-1, ife-4, R193.4, R193.5, H42K12.3, C52B11.6, C52B11.7, F56C3.7, F56C3.t1, ZK380.5, meg-4, linc-75, T26C11.4, Y59E1B.t2, Y59E1B.5, F52D2.12, meg-3, Y40A1A.1, ergi-1, Y102A11A.12, igcm-4, Y102A11A.14, Y102A11A.16, F49H12.3, F49H12.10,
T14F9.2, hid-1, rabr-1, F52H2.13, kin-29, F53B3.5, vang-1, F53B3.10, F53B3.11, F53B3.12, F52B10.3, Y71H10A.3, Y71H10A.4, K10B3.5, 21ur-15024, F28B4.4, F40F4.7, ZK816.1, hrg-1, vha-12, dpy-23, R160.8, cest-26, aps-2, dgk-2,
F46H6.8, spr-3, pdi-2, C07A12.19, pqn-65, hyl-2, K02G10.9, K02G10.14, dnj-14, glit-1, DL2.1, DL2.2, mig-13, cal-5, C42D8.t1, C42D8.14, mans-3, metl-9, jkk-1, E03E2.t1, rgs-6, C41G11.15, C41G11.18, sym-3, F46G11.t1,
F46G11.t2, F46G11.11, F46G11.14, acs-17, R07E4.7, klp-13, C15H9.9, C03B1.7, T28B4.t1, T28B4.14, K11G12.6, asg-2, glr-6, F01E11.10, F01E11.12, tsp-16, F01E11.20, C36B7.6, F46H5.4, F46H5.2, acl-12, coh-1, K08A8.4, K08A8.8, uggt-1,
ZK154.4, ZK154.5, C02B8.6, C17H11.2, C47D2.4, C47D2.5, M60.6, R09F10.8, F55E10.9, F55E10.10, F41D9.t1, F41D9.t2, F41D9.15, sdha-1, D2021.5, D2021.6, dhhc-14, utx-1, tmbi-4, oga-1, memb-1, ZK899.1, T14B1.1, F15G9.t1, F15G9.t2,
F15G9.8, F15G9.9, T09B9.1, T09B9.4, C17G1.5, unc-115, erd-2.1, myrf-2, nucb-1, C14H10.2, acl-5, Y49A10A.2, rme-4, cdk-11.2, M79.7, M79.10, F31B12.t1, F31B12.6, C03A3.2, snrp-40.1, aco-1, prmn-1, F08B12.11, F46C3.6, sdc-2,
trpp-9, linc-33, F52D10.8, sto-4, Y71H9A.9, smcl-1, C40H5.t1, C40H5.13, mes-1, F55G7.1, set-6, C23H4.6, C04B4.2, atf-6, R01H5.t1, R01H5.2, rgs-2, bcat-1, K02A4.3, K02A4.11, K02A4.13, K02A4.14, C53C7.t1, C53C7.t2, F17H10.t1,
F17H10.8, hpl-1, nhr-32, K09A11.t1, C49F8.6, C49F8.12, C49F8.13, linc-34, C29F7.3, C29F7.t2, rte-5, F02D10.t2, F02D10.11, F15A2.8, bra-1, nkb-3, F55F3.t1, F55F3.8, ekl-5, syx-2, C04C11.16, C04C11.21, C33G3.6, F16B12.4, F28H6.7,
F28H6.t1, F28H6.9, F28H6.4, K04G11.8, F23D12.9, C26G2.4, C26G2.5, C26G2.11, F33C8.9, tatn-1, F42D1.7, F42D1.13, C27C12.1, C27C12.4, rbg-1, T10B10.11, T10B10.12, F46F2.12, F39D8.3, blos-8, zipt-7.2, H13N06.9, H13N06.10, K09A9.6, K09E9.4,
K09E9.9, Y7A5A.25, acl-1, B0395.3, ndrr-2, T01B4.t1, T01B4.7, taf-3, sur-7, twf-2, F38E9.8, pat-9, ptrn-1, fubl-3, nhr-1, T28F4.7, ife-2, B0310.1, B0310.10, B0310.12, B0310.2, B0310.8, F28C10.3, mab-7, vps-45,
21ur-15445, F49E7.t3, K03E6.8, T13G4.4, ZK402.2, anr-49, C14E2.11, Y59E1B.1, txdc-12.2, peb-1, C43H6.6, F52H2.t2, F52H2.10, nhr-40, T03G6.t1, F55F1.2, C14A11.6, F52B10.8, F52B10.9, F52B10.22, M02F4.t1, M02F4.t2, M02F4.12, cnnm-3, pccb-1,
F56E3.10, F56E3.13, F28B4.6, F28B4.9, dhs-27, rgs-7, T27A10.2, R11G1.7, C02F12.t1, C01C4.5, K03C7.14, ZC64.5, ZC64.9, F47F2.1, F47F2.9, F47F2.10, T06F4.8, T06F4.20, ZK470.2, coel-1, C52B9.16, paf-2, F15A8.14, F15A8.11, F15A8.12,
nhr-35, 21ur-11723, T13H2.7, T13H2.9, F55D10.6, F55D10.7, T07F12.1, T07F12.6, act-4, M03F4.12, M03F4.13, ZC449.4, C24H10.2, Y34B4A.7, C26B9.1, C03F11.t1, soc-3, F14D12.10, F14D12.11, F14D12.12, puf-9, W06B11.7, W06B11.9, F49E10.12, F22F4.8,
gln-1, C15H9.4, C15H9.2, W05H9.4, mup-2, T22E5.10, cdf-1, C16E9.12, 21ur-14279, his-38, his-40, sng-1, T08A9.16, T08A9.17, unc-98, F08C6.18, ZK154.6, pcyt-2.2, 21ur-13424, F45E1.8, K02A6.3, tbc-18, F12D9.3, F12D9.7, F53A9.11,
R04E5.8, R04E5.9, ubc-21, ubc-22, T25B6.t2, T25B6.10, F47E1.15, B0563.6, B0563.16, fln-2, B0272.3, gap-2, nuc-1, 21ur-15476, F49E2.5, gpx-5, ipla-2, htt-1, T06H11.t2, T06H11.t3, T06H11.14, T06H11.17, T06H11.18, M79.11, M79.14,
F13E6.8, C05A9.3, C05A9.4, suca-1, F47B10.12, F59F3.10, lpr-3, C09F12.6, C34F6.7, idh-2, C03A3.1, F08G12.3, F08B12.4, noca-2, C44C10.11, C40H5.10, C49F5.6, W03G11.t1, znf-474, F57G12.1, F57G12.6, F57G12.12, tsct-1, ivns-1, R09A8.6,
C02B4.13, C02B4.t2, C02B4.8, mir-62, ugt-50, F16H9.4, T14G8.5, asp-4, skr-21, C29F7.t3, F15A2.10, F15A2.12, acr-12, cah-4, F54B11.5, C40C9.7, C40C9.11, F55F3.9, T21H8.7, T21H8.8, K02B9.6, K02B9.9, F28H6.6, sym-4, rtw-5,
C11H1.7, M163.17, let-4, C44H4.11, F54E4.11, F54E4.14, F54E4.12, F54E4.16, F54E4.3, F54E4.5, F54E4.8, atrn-1, F33C8.6, let-7, C05G5.8, mbk-1, fbxa-97, H40L08.1, dhhc-1, unc-7, T10B10.t1, T10B10.t2, T10B10.13, T10B10.14, H03A11.9,
H03A11.10, piki-1, Y15E3A.8, Y15E3A.13, F47C8.4, F47C8.3, suox-1, C02C6.5, C02C6.11, dyn-1, ent-2, F59D12.5, F59D12.11, F59D12.12, Y7A5A.2, Y7A5A.t4, Y7A5A.14, Y7A5A.11, F53H4.6, csb-1, F53H4.4, slc-25A21, W09B12.2, eat-17, K08B5.2,
C06G1.t1, F43B10.4, F43B10.5, T01C8.9, aak-2, C30E1.9, K02H8.4, mdt-1.2, slc-17.1, H18N23.2, F44E5.4, F44E5.5, fbxa-222, nrde-3, hrg-11.4, R04A9.t1, ZK1193.8, ZK1193.9, abu-12, aagr-4, egl-17, F38G1.t2, B0310.7, B0310.9, unc-96,
ile-2, trap-2, F56F10.2, sel-12, sec-22, stau-1, snx-1, T13G4.7, zfp-3, ceh-39, T26C11.10, Y40A1A.3, F53B1.9, F53B1.12, T14F9.14, T14F9.t1, T14F9.13, vha-15, gid-2, fox-1, immt-1, T14G11.6, T14G11.1, unc-2, C14A11.9,
ssr-2, B0410.3, hst-3.2, Y41G9A.15, Y41G9A.13, Y41G9A.14, aakg-3, M02F4.11, K10B3.1, gcc-1, C15C7.12, F28B4.7, hsp-2, F11D5.10, F11D5.13, acp-1, cht-1, ZK813.5, ZK377.13, tsp-17, T14G12.10, F35A5.8, ZC64.7, ZC64.14, ZC64.15,
F47F2.8, R02E12.10, R02E12.11, W01H2.8, C52B9.15, F02E8.11, F02E8.12, C46C11.5, F43C9.6, K05B2.2, M03F4.11, C24H10.3, C31H2.5, T03G11.19, pqn-62, T03G11.17, H28G03.2, hrpa-2, C41A3.2, C41A3.3, C41A3.4, mboa-3, C54G7.16, set-20, F46G11.16,
atat-2, inx-3, 21ur-14519, C34H3.15, C14F11.9, C14F11.25, C14F11.17, C14F11.32, T22E5.6, pept-1, K04E7.4, ttr-6, kqt-1, irk-1, H22K11.7, H22K11.12, H22K11.8, rig-3, C53B7.10, C53B7.11, col-173, unc-6, F41C6.11, F41C6.13, F14B8.5,
F14B8.6, R173.7, B0403.10, lam-2, C54D1.9, ZK867.7, ZK867.10, ZK867.13, F46H5.7, C10A4.3, sox-2, K08A8.5, K08A8.9, K08A8.14, F46C8.11, F46C8.13, F46C8.15, F46C8.8, F46C8.12, F46C8.20, K09F5.12, ZK154.8, C14F5.9, C34D10.1, F40B5.2,
ced-8, F08F1.15, F08F1.17, F08F1.20, rig-1, tnt-2, C06E2.12, acs-22, C25A11.2, vav-1, C35B8.6, E01H11.6, T19C11.3, C11E4.9, C43C3.6, C43C3.10, dpy-22, mrp-4, pssy-1, C14H10.3, C14H10.6, F57C7.7, F57C7.8, F57C7.14, F11A1.t1,
phf-31, pgp-6, T21B6.17, C03A3.9, F48C5.2, T25C12.7, ccdc-149, selt-1.1, D1053.7, C34E11.9, C34E11.20, rsd-3, M153.3, M153.6, M153.7, M153.8, F57G12.2, F57G12.5, F57G12.15, T18D3.12, myo-2, T18D3.10, T18D3.13, T18D3.14, T24D5.9,
alh-13, T14G8.2, F17H10.1, C49F8.10, C49F8.11, F02C12.9, F02C12.10, tre-4, F15A2.13, sad-1, R01E6.10, R01E6.18, C40C9.t1, C40C9.6, K02B9.7, K02B9.8, F16B12.6, K04C1.2, gfi-3, sym-1, sox-3, F40E10.9, wshc-2, sucl-1, sssh-1,
F31F6.15, F20D1.3, mlt-9, F09B12.8, ucr-2.2, famk-1, H03A11.4, H03A11.5, H03A11.7, H03A11.13, H03A11.12, F39B1.t1, mir-1829.3, F39B1.5, C02D4.6, C02D4.7, C02D4.14, Y15E3A.14, Y15E3A.15, C02C6.6, C02C6.8, rab-14, K09E9.8, K09E9.10, pcdr-1,
F59D12.13, ZK678.t2, ZK678.t5, ZK678.t4, VB0395L.2, VB0395L.3, F09C8.4, F09C8.5, R11.t1, sdc-1, C06G1.9, C06G1.13, F22H10.6, T01C8.2, F35B3.7, C30G4.4, T08G2.7, C53C11.7, mlc-2, C36E6.11, R09G11.3, T23E7.2, T23E7.8, T23E7.9, egl-30,
sls-2.4, R12E2.18, C26C6.13, T24B8.3, 21ur-14806, T24B8.22, Y57A10A.37, Y57A10A.38, Y57A10A.39, hil-7, C01B10.45, C01B10.48, his-31, his-32, hsp-1, F26D10.23, Y73B3B.5, che-2, F13C5.2, F56F10.8, mam-1, ZC13.12, ZC13.11, unc-1, inso-1,
F19G12.3, F09E10.6, tts-1, F09E10.10, F09E10.14, H11E01.3, mir-796, ZC53.22, F52D2.6, T21D9.6, mir-75, F47G3.6, F52H2.3, F52H2.5, F52H2.1, ccd-5, C09B7.7, ser-7, cgef-1, F52B10.13, F52B10.15, osm-5, mir-359, mir-785, F56E3.9,
F11D5.12, F11D5.18, clc-3, mir-271, unc-78, C04F6.8, C18B2.3, C18B2.4, tag-278, C01C4.3, ceh-18, spia-1, F09F9.12, F09F9.9, ZK470.7, twk-28, ets-9, cka-2, C24A8.7, C24A8.10, C24A8.5, F14H12.7, D1079.2, T13H2.6, tmem-135,
F43C9.t1, F43C9.5, K05B2.6, K05B2.9, tyra-3, M03F4.9, ZC449.1, C31H2.8, C31H2.9, nspg-14, Y34B4A.13, rga-8, ags-3, C26B9.3, F35C8.8, F35C8.9, C25F6.30, C38C5.3, F14D12.8, T22B7.7, T22B7.18, T22B7.20, C41G11.6, C41G11.10, C41G11.16,
C54H2.10, C54H2.11, W06B11.8, F49E10.24, 21ur-15070, hsp-3, C15H9.12, T13C5.6, C14F11.14, T10E10.11, F22A3.16, C25B8.8, R03E9.2, F14B8.t1, C16E9.15, F01E11.3, bar-1, F46H5.9, T08A9.t1, T08A9.15, sto-1, K09F5.7, K09F5.8, K09F5.14, mec-7,
F45E1.12, hlh-8, C17H11.6, M60.4, F13B9.10, cutl-29, sec-16A.2, F16F9.12, H03E18.3, H03E18.5, F12D9.t1, F12D9.t5, F12D9.t6, F12D9.13, F12D9.18, chup-1, C28G1.2, sec-15, C28G1.t1, C28G1.8, C28G1.9, C06E2.14, C06E2.11, C24A3.13, F47E1.8,
F47E1.16, F47E1.9, H08J11.4, ajm-1, lgc-4, F18G5.8, F18G5.6, C11E4.6, C11E4.13, C11E4.16, F34H10.4, ifp-1, 21ur-12348, rrc-1, tsp-21, C17G1.9, C17G1.11, F19C6.9, F19C6.11, moc-1, F44A6.7, F44A6.8, cut-5, ZC504.11, ZC504.15,
F14F3.17, F59F5.9, abl-1, M79.15, daf-12, plpp-1.3, rhgf-1, T01C1.7, T01C1.t1, T01C1.9, R07A4.2, F31B12.4, C05A9.5, C05A9.6, C05A9.9, C05A9.10, C05A9.8, C05A9.11, dgn-1, C03A3.7, inx-2, prx-12, C35C5.13, C35C5.20, linc-15,
C49F5.11, sma-5, B0198.4, W03G11.13, W03G11.14, cab-1, C23H4.10, C23H4.11, E01G6.11, E01G6.1, E01G6.8, T18D3.1, T18D3.9, C02B4.t1, F16H9.6, F11C1.1, F11C1.7, C53C7.5, R04D3.3, sir-2.2, C49F8.1, efn-3, pab-2, C04A11.6, C04A11.t1,
pix-1, M03B6.1, 21ur-14348, cytb-5.1, dyc-1, C33G3.11, K04C1.3, F23D12.10, F23D12.2, jmjd-3.2, F54E4.6, F54E4.10, tsp-8, C05G5.1, unc-3, Y16B4A.3, Y16B4A.4, F42D1.8, F42D1.11, C27C12.8, F31F6.9, F31F6.13, Y70D2A.4, F20D1.16, C18B12.10,
Y15E3A.5, psa-3, H30A04.10, H30A04.12, gas-1, K09A9.9, K09E9.3, bus-17, Y7A5A.t2, Y7A5A.t3, Y7A5A.18, Y7A5A.19, serp-1.1, mir-84, F09C8.3, F09C8.6, F23A7.6, F01G12.9, F01G12.13, K08B5.7, ser-1, K08B5.3, F59C12.t3, F59C12.11, F43B10.1,
C06G1.10, aakg-2, F52G3.5, B0302.4, rab-6.2, F10D7.5, tmem-218, C16C2.7, C16C2.8, ZK20.9, mog-4, rps-3A, F56F3.10, F56F3.11, srpr-2.2, R144.16, Y39E4B.6, mir-58.1, Y67D8A.6, mir-51, F36H1.17, mir-52, Y37A1B.330, Y37A1B.333, Y37A1B.335,
Y37A1B.336, tos-1, T08D2.2, mir-800, F38G1.t1, F38G1.4, F38G1.5, nas-38, F13C5.1, T19D7.11, dyf-11, F56F10.7, ncs-3, pfn-3, C46H3.2, nssp-74, ZK402.6, W05H7.1, D1005.9, K06A9.2, H11E01.2, T26C11.3, T26C11.9, lsy-2, T24C12.1,
rpl-11.2, AH9.7, linc-78, AH9.1, AH9.6, T10H10.4, mir-73, mir-74, T24D8.11, T24D8.14, T24D8.16, F47G3.1, F47G3.8, trpp-12, C43H6.12, R04B3.7, R04B3.6, K02E10.5, K02E10.9, K02E10.7, R11B5.5, R11B5.9, F52H2.t1, F52H2.11, F52H2.14,
C09B7.6, C09B7.2, F55F1.7, F55F1.8, gbb-1, flp-18, bbln-1, F56E3.11, F56E3.15, sul-1, ZK563.9, ZK563.10, C12D12.7, C12D12.9, C12D12.10, F56B6.7, gyg-1, T27A10.6, T27A10.9, T27A10.11, tag-52, tag-18, marg-1, F47B7.9, F47B7.13,
K03C7.13, K03C7.6, K03C7.8, K03C7.5, ZC64.13, ZC64.8, ptp-4A2, T19D2.6, C16B8.9, mop-25.1, acr-10, F09F9.5, F09F9.8, F09F9.16, F09F9.11, ZK470.9, C52B9.17, R160.3, ncr-1, F46H6.11, F46H6.7, F46H6.9, F46H6.12, tmyb-1, C05E11.3,
C39E6.10, R08E3.3, ntc-1, F39C12.8, T07F12.2, mct-4, ZK389.1, M03F4.10, set-30, C42D8.16, zchc-1A, T03G11.12, T03G11.18, Y34B4A.14, Y34B4A.17, Y34B4A.12, hst-6, Y34B4A.15, Y34B4A.2, F32A6.7, C41A3.8, C41A3.9, bus-8B, T23F2.8, T23F2.9,
bus-8A, T23F2.2, T22B7.4, W01C8.5, W01C8.13, F13D11.7, F13D11.9, F13D11.13, F13D11.22, F13D11.18, F13D11.19, F13D11.14, F13D11.21, F13D11.4, F49E10.16, F49E10.26, sups-1, C09B8.3, C09B8.15, C09B8.16, C09B8.17, C09B8.4, lelo-3, lgc-58, C45B2.14,
C34H3.6, Y72A10A.1, C14F11.13, C14F11.15, C14F11.30, npr-38, igcm-2, T22E5.13, T22E5.15, dhs-28, gei-15, F41B4.3, C16E9.8, tyra-2, F43E12.7, F43E12.8, C10A4.10, linc-67, gly-12, F48E3.11, F46C8.19, F46C8.21, F08C6.12, twk-17, C44E12.4,
pcca-1, unc-18, adm-4, zig-4, sfxn-2, F45E1.11, C18A11.t2, C18A11.13, K07E3.4, K07E3.2, C02B8.1, C17H11.8, cdd-1, R09F10.13, R09F10.14, F41D9.2, wrk-1, F41D9.12, F41D9.7, F16F9.19, T01B10.11, H35N09.t1, H35N09.t2, H35N09.3, H35N09.4,
21ur-15592, jbts-14, asns-2, C48C5.4, C48C5.5, C48C5.9, C48C5.t1, C48C5.t3, C48C5.6, C25A11.9, Y81B9A.2, C35B8.3, gpa-12, ZK899.11, C43C3.4, R07B1.5, R07B1.19, cysl-1, mir-49, F19C6.12, F19C6.8, ZC373.5, unc-58, F09B9.5, ncs-4,
C07A4.4, C07A4.7, C14H10.5, ZC504.8, F14F3.15, slcf-1, F14F3.5, yap-1, F58A3.6, R08B4.7, C05C9.t1, C05C9.t2, C03A3.4, F08G12.5, F46C3.4, lin-14, T25C12.8, T25C12.9, anr-16, C35C5.15, C35C5.16, C35C5.17, C35C5.18, Y71H9A.5, Y71H9A.6,
T04F8.2, T04F8.3, C44C10.9, C40H5.12, mir-239.2, F54F7.6, Y62H9A.12, Y62H9A.14, T08D10.5, B0198.2, B0198.6, B0198.7, pycr-1, glb-13, F17E5.4, T18D3.6, C02B4.6, C02B4.9, C52G5.10, T14G8.3, ppk-3, F11C1.14, 21ur-13237, C53C7.t3, C53C7.6,
21ur-15153, F09A5.3, linc-43, F48C11.6, F09D5.8, F09D5.3, R12H7.6, sir-2.3, cdk-4, F18H3.1, R01E6.5, R01E6.14, C40C9.13, C04A11.1, K11E4.t2, F19D8.9, F19D8.10, Y26E6A.2, meg-2, C04C11.19, C04C11.20, C33G3.9, dsl-4, madd-3, K04G11.1,
M163.t1, F54E4.9, F54E4.15, C26G2.8, C05G5.3, C05G5.10, atf-4, T04C10.11, T04C10.6, T04C10.10, F31F6.10, F31F6.14, F31F6.16, F45B8.11, F45B8.13, F45B8.7, F45B8.22, flwr-1, tbc-1, F20D1.13, F20D1.15, F20D1.17, C18B12.13, H40L08.2, H40L08.6,
H40L08.7, H40L08.8, F09B12.7, R07D5.8, C11G10.4, C11G10.1, C11G10.11, C11G10.9, 21ur-14233, C02D4.9, ser-2, Y15E3A.7, nas-13, R03A10.11, H30A04.6, C02C6.10, ergi-3, gmeb-2, nlp-67, F23A7.t1, mua-6, W10G6.5, T01B4.3, T01B4.5, nhr-28,
T27B1.7, T27B1.9, F59C12.6, F59C12.4, C10E2.5, cas-1, sto-5, sod-3, dhs-30, pbo-6, F31A3.3, C53H9.4, T02E1.2, T02E1.9, eat-16, his-67, his-68, Y18D10A.4, F33G12.t1, mdt-26, ift-43, F44E5.14, hmg-1.1, Y48B6A.18, Y48B6A.21,
W01D2.3, W01D2.7, W01D2.9, gei-4, mir-229, rpl-3, cnk-1, tasp-1, W05B2.8, gldi-8, rps-28, C55C3.72, his-61, his-62, Y105C5A.1268, Y105C5A.1272, pqn-51, K11D12.14, his-5, his-6, sec-61.G, Y43F8B.2, Y43F8C.22, ceh-93, R04A9.7,
mrp-1, lpr-7, T19D7.6, irk-2, C02H7.5, C02H7.4, F25E2.2, vpat-1, lim-6, F19G12.9, acly-1, dhs-25, D1005.10, B0344.t1, B0344.t2, B0344.t3, B0344.3, B0344.5, ZK380.3, F07G6.11, ZC53.9, T21D9.3, T21D9.5, F53B1.8, gap-1,
T14F9.17, T14F9.11, T01B6.5, nlp-2, mtpn-1, mir-81, mir-82, R04B3.2, K02E10.10, R11B5.2, R11B5.4, R11B5.7, R11B5.6, F54G2.3, igcm-3, F55F1.6, F55F1.11, C14A11.2, mir-264, tra-4, comt-1, F53B3.6, F52B10.17, Y41G9A.16, M02F4.1,
M02F4.9, rsef-1, F52E4.11, C15C7.10, F56E3.20, F56E3.6, F11D5.11, F11D5.17, F11D5.22, F11D5.32, F11D5.25, F11D5.31, ZK563.t1, ZK563.8, ZK813.9, ZK377.7, ZK377.4, ZK377.14, ZK377.6, ZK377.11, glt-1, sox-4, ceh-63, fkh-2, pmpl-1,
F47B7.11, fkh-9, K03C7.11, K03C7.4, ZC64.17, lin-18, C16B8.13, T06F4.19, T06F4.21, F09F9.15, mec-18, C52B9.10, F15A8.9, F15A8.10, F25F6.t1, F25F6.2, F25F6.3, F25F6.4, mltn-13, C07A12.13, spat-3, flp-11, K02G10.15, C39E6.12, F43C9.7,
F43C9.2, R08E3.9, R08E3.11, R08E3.12, R08E3.8, R08E3.10, T07F12.7, ifa-4, K05B2.7, K05B2.8, M03F4.4, ZC449.9, Y64H9A.2, clc-7, C42D8.15, C42D8.19, H28G03.8, ift-81, F32A6.8, sto-2, F32A6.11, F32A6.t1, F32A6.12, kcnl-3, C41A3.7,
C25F6.27, C25F6.21, C25F6.29, C25F6.10, C25F6.12, C25F6.14, C25F6.15, F55D1.3, T23F2.10, T23F2.11, T23F2.3, ifta-1, T22B7.14, T22B7.16, T22B7.22, T22B7.12, T22B7.17, W01C8.11, W01C8.12, C41G11.8, C41G11.19, F46G11.2, W06B11.5, W06B11.6, F49E10.17,
F49E10.15, mig-23, R07E4.8, R07E4.9, kin-2, C45B2.6, kynu-1, nnt-1, C34H3.12, C34H3.19, C34H3.11, hsp-43, C14F11.20, W05H9.3, lro-1, T07H6.8, col-166, igdb-3, T22E5.9, fah-1, C15B12.4, C15B12.8, C15B12.12, C15B12.14, F22A3.14,
F22A3.15, aaim-1, aexr-1, C25B8.10, C25B8.12, C56E10.3, nhr-137, F38B6.13, F38B6.11, F38B6.12, F38B6.22, smf-1, mdl-1, atg-2, otpl-3, C16E9.2, C16E9.7, C16E9.18, C16E9.25, C16E9.29, C16E9.11, C16E9.22, C16E9.26, C16E9.28, ugt-57,
F01E11.8, B0403.11, B0403.12, B0403.13, F43E12.4, F43E12.5, C55B6.1, C55B6.6, ZK867.18, ZK867.20, ZK867.14, ZK867.16, ZK867.4, F46H5.3, unc-10, T10A3.5, C56G3.4, C10A4.13, C10A4.1, C10A4.12, C01C10.2, K08A8.22, K08A8.23, K08A8.29, K08A8.25,
F46C8.10, dpy-7, col-174, vps-52, adt-2, F08C6.8, F26A10.10, F26A10.17, F26A10.19, F26A10.24, K09F5.4, K09F5.10, K09F5.11, ref-2, ZK154.1, C54D2.14, sul-3, C54D2.6, cca-1, C54D2.10, C54D2.13, latd-1, C39D10.15, C14F5.10, C14F5.11,
F45E1.4, 21ur-14097, M60.14, M60.15, M60.7, M60.9, M60.10, F41D9.10, F41D9.13, F16F9.9, F16F9.13, F16F9.14, F16F9.1, F16F9.18, T01B10.8, T01B10.14, T01B10.9, T01B10.10, nlp-7, F12D9.t4, F53A9.3, M02D8.3, M02D8.10, C13E3.1, nlp-14,
C24A3.4, C24A3.10, C24A3.11, C24A3.12, C24A3.14, snf-12, F47E1.20, F47E1.t1, F47E1.13, H08J11.8, H08J11.9, tmc-2, B0416.8, B0416.9, C23F12.4, C23F12.8, C23F12.7, ZK899.2, ZK899.3, C11E4.10, F34H10.6, F34H10.8, him-4, F15G9.5, lgc-47,
R07B1.16, R07B1.23, F21G4.1, ZC506.1, mgl-1, ZC506.8, ZC506.9, 21ur-15251, F42G10.1, flp-2, F44A6.5, ZC504.9, F14F3.10, F59F5.10, F57C7.9, F57C7.10, F13E6.10, T01C1.4, vap-2, T21E8.6, T21B6.9, T21B6.11, T21B6.14, pxn-2, lpr-4,
apt-9, sulp-7, W04G3.11, W02H3.t1, W02H3.1, grd-1, C05C9.10, ifa-1, pgp-4, ttyh-1, F42E11.6, slo-2, F48C5.3, F48C5.5, F48C5.7, F48C5.8, T25C12.6, F29G6.1, H05G16.3, H05G16.2, F52D10.13, Y71H9A.7, Y71H9A.8, T04F8.12, T04F8.14,
D1053.5, D1053.6, C40H5.2, lact-7, C40H5.14, mir-239.1, Y62H9A.13, tmem-145, W03G11.6, W03G11.9, W03G11.21, mfsd-11, W06D11.1, srdf-2.2, F19H6.6, nspc-15, T24D5.2, R09A8.7, R09A8.8, gei-3, C52G5.2, C52G5.t1, pqn-18, C05E7.5, C05E7.6,
gmap-3, gmap-2, C53C7.8, cpx-2, K03A11.7, K03A11.9, snx-17, mir-54, mir-55, F09A5.11, F48C11.5, F09D5.2, F09D5.10, K08H2.3, R04D3.t4, R04D3.14, R04D3.t2, mxl-3, C49F8.5, 21ur-14870, F02C12.1, R01E6.11, R01E6.16, nlg-1, C40C9.t2,
C40C9.9, obr-3, F19D8.7, hlb-1, Y26E6A.3, meg-1, alg-1, F48F7.6, C04C11.11, C04C11.18, C04C11.22, 21ur-12769, C33G3.10, C33G3.t2, C33G3.12, ceh-36, kola-4, C11H1.5, C11H1.10, mir-8196.2, wdr-5.2, M163.9, M163.18, his-24, M163.19,
linc-54, T24C2.5, ram-5, T24C2.7, T24C2.8, T24C2.9, H01A20.2, H01A20.5, F54E4.2, C26G2.6, C26G2.2, F40E10.7, F33C8.5, F33C8.10, F45B8.6, pag-3, F45B8.20, F20D1.14, F20D1.19, F20D1.20, ergi-2, flr-4, C11G10.6, C11G10.7, C11G10.10,
C11G10.12, col-41, pkhm-2, 21ur-9904, C02D4.5, C02D4.15, C02D4.16, jud-4, Y15E3A.4, F47C8.2, F47C8.7, F39D8.6, nkat-3, exc-1, olrn-1, C02C6.4, lron-3, C02C6.13, K09A9.10, K09E9.1, F59D12.8, F59D12.9, F59D12.7, gpn-1, F59D12.10,
C03H12.1, ZK662.2, ZK662.7, linc-7, nhx-1, VB0395L.1, B0395.8, B0395.9, T27A8.2, F23C11.2, W10G6.6, F52E10.t5, F52E10.7, C11G6.6, let-2, F01G12.10, F01G12.12, T24D11.6, T24D11.7, K05G3.t1, linc-20, T27B1.6, K08B5.6, C06G1.16, lgc-53,
T21F2.2, got-1.2, F41G4.10, F41G4.11, F41G4.13, F41G4.8, Y13C8A.3, F52G3.8, K09E3.7, T25G12.3, C33E10.10, C36E6.2, ncs-7, T23E7.6, cTel55X.1, icd-2, Y95B8A.6, pde-6, npr-23, gsa-1, tub-2, Y71G12A.5, F48C1.13, F48C1.15, C37A2.t1,
T22C1.14, linc-58, mir-2, F16A11.5, rsr-1, sri-5, vps-25, tba-2, clec-126, W09G10.t2, W09G10.t3, sls-2.2, sls-2.3, C17C3.22, C17C3.23, set-4, pcrg-1, mrpr-1, C08B11.11, C08B11.13, W01C9.6, T24B8.10, T24B8.21, npp-19, mir-35,
mir-36, mir-37, Y62F5A.14, Y62F5A.16, F54D5.5, F54D5.20, F54D5.21, ZK20.8, W03C9.9, W03C9.5, sup-6, F58G1.11, F58G1.12, Y48B6A.23, nurf-1, gst-27, Y53F4B.48, Y53F4B.58, Y22D7AL.10, xbp-1, ifet-1, fbxl-2, F42A10.t1, F42A10.t2, F42A10.11,
F42A10.12, eef-1A.1, rfc-4, mir-5549, ZK112.4, rpl-35, F54F2.6, ZK643.9, his-72, Y49E10.36, pot-3, F29C4.t1, F29C4.12, rpl-15, K11H12.8, npp-8, cmk-1, trap-3, Y38F2AR.16, Y38F2AR.17, mai-2, K08F11.6, 21ur-6496, H34C03.18, C46C2.11,
C46C2.12, C25G4.3, sec-61.A, 21ur-794, 21ur-7423, spig-12, Y7A9D.t3, 21ur-3424, 21ur-3939, 21ur-9798, Y7A9D.66, Y51H4A.939, eelo-2, crt-1, Y38A10A.8, Y38A10A.10, W06H8.12, W06H8.13, W06H8.14, W06H8.17, mrck-1, F31F7.5, F31F7.6, F31F7.8, T19F4.5,
T19F4.6, T05B11.12, his-37, drap-1, F40F9.14, F40F9.15, F25D1.10, F25D1.11, pak-2, gcy-33, F57F5.t1, F57F5.7, Y75B12B.11, Y75B12B.12, T23F1.t1, T23F1.t2, T23F1.8, T23F1.9, T06C12.16, his-1, his-2, Y17D7C.6, Y17D7C.3, Y39B6A.43, Y43F8C.t3,
Y73B3A.4, Y73B3A.9, M02E1.1, F13C5.5, 21ur-14990, ifc-2, F02G3.4, F02G3.5, F02G3.8, npr-19, T04G9.8, nas-15, T04G9.9, attf-5, gtr-1, wdr-54, ZC13.2, C44C1.1, dgk-1, F49E7.t2, F49E7.4, C05D9.12, tmc-1, C25G6.3, C52B11.5,
F56C3.3, F56C3.1, H39E20.1, F19G12.10, D1005.2, 21ur-13385, F09E10.7, F09E10.1, F09E10.16, ZK380.6, fbxa-170, C36C9.t2, fbxa-52, dgn-3, B0294.1, 21ur-14662, Y102A11A.9, Y102A11A.13, col-164, T21D9.4, F53B1.11, F53B1.14, F53B1.3, F53B1.16, dpy-3,
F48B9.9, F48B9.12, T14F9.15, T14F9.21, T14F9.16, T14F9.20, T14F9.22, lin-32, AH9.9, crn-4, AH9.3, T10H10.6, T10H10.2, T10H10.7, T01B6.7, nlp-45, nlp-22, T24D8.17, T24D8.15, hlh-15, glr-7, gcy-31, T07D1.11, R04B3.1, 21ur-14791,
R04B3.3, syg-1, R11B5.10, aat-3, F52H2.9, F52H2.12, H01M10.1, T03G6.5, T03G6.6, T03G6.4, F54G2.2, C09B7.5, C09B7.8, Y76F7A.5, Y76F7A.4, C14A11.13, C14A11.5, tsp-6, F53B3.9, F53B3.3, 21ur-15146, F52B10.4, F52B10.11, F52B10.14, F52B10.16,
F52B10.6, F52B10.19, F52B10.20, F52B10.7, F52B10.21, mir-249, aqp-7, clec-265, 21ur-14989, ceh-30, C33D12.13, C33D12.10, F52E4.5, mai-1, pfut-1, F56E3.19, fax-1, F56E3.7, F56E3.12, rgl-1, hrg-11.2, irg-7, tba-9, fbxb-71, F11D5.26,
F11D5.20, F11D5.24, ZK816.3, ZK816.8, ZK816.9, C04F6.7, ZK813.8, ZK813.10, npr-16, cgr-1, C18B2.5, C18B2.8, R11G1.2, R11G1.8, R11G1.10, R11G1.1, R11G1.9, snet-1, 21ur-15048, F35A5.t1, F35A5.10, abu-10, F35A5.13, ZC64.12, lim-4,
T22B2.3, adt-3, T19D2.3, T19D2.13, 21ur-14152, R02E12.t1, R02E12.5, R02E12.4, Y80E2A.2, T06F4.1, T06F4.9, T06F4.11, T06F4.7, T06F4.6, T06F4.4, T06F4.10, R02E4.3, F09F9.10, F09F9.13, F09F9.7, ZK470.12, mrp-6, F20B6.4, hpk-1, W01H2.2,
W01H2.10, hlh-13, C52B9.18, F14H12.3, F14H12.9, F14H12.6, R160.5, R160.13, dop-1, F15A8.18, C07A12.15, C07A12.17, amt-4, C05E11.16, C05E11.9, flp-12, T13H2.8, C46C11.3, K02G10.16, aman-1, F55D10.8, R08E3.7, R08E3.5, F39C12.1, F39C12.5,
F39C12.6, T07F12.11, M03F4.6, lfi-1, ZC8.6, sek-3, ZC449.2, C42D8.11, C42D8.18, apl-1, C31H2.6, C31H2.10, C31H2.7, C31H2.13, tbc-7, C31H2.3, T03G11.14, T03G11.16, T03G11.13, H28G03.7, F32A6.13, sek-5, C03F11.5, C03F11.6, C03F11.2,
C03F11.7, C25F6.20, C54G7.15, srv-7, T22B7.3, T22B7.15, egl-13, W01C8.10, C41G11.1, C41G11.12, C54H2.7, gakh-1, twnk-1, F46G11.7, F46G11.9, F46G11.13, F46G11.20, F13D11.3, hog-1, W06B11.10, F49E10.21, F49E10.19, F49E10.2, F49E10.9, egl-6,
C09B8.13, C09B8.8, C09B8.18, C09B8.11, C09B8.12, C09B8.14, C45B2.18, C45B2.17, C34H3.23, odd-2, C34H3.4, C34H3.9, C34H3.21, C34H3.18, C34H3.20, C14F11.18, C14F11.22, lrch-1, C14F11.t1, C14F11.16, C14F11.29, C14F11.11, W05H9.2, T07H6.t2, cest-16,
col-169, sup-7, C03B1.16, T22E5.11, mir-1022, C15B12.3, gar-1, ets-4, dop-3, T14E8.7, T14E8.5, T28B4.9, T28B4.11, T28B4.6, cpr-6, clec-266, F38B6.18, F38B6.14, F38B6.23, K11G12.8, R03E9.7, R03E9.10, idpp-6, H22K11.6, H22K11.10,
H22K11.11, F41C6.8, F41C6.14, nhx-4, C16E9.27, inx-1, C16E9.14, C16E9.17, F01E11.14, F01E11.15, R173.10, B0403.7, B0403.14, B0403.3, B0403.8, pdi-6, ist-1, C54D1.7, F43E12.2, F43E12.3, F43E12.6, spp-22, syd-9, ZK867.8, ZK867.9,
T10A3.2, K03A1.9, K03A1.10, lron-7, K03A1.8, T08A9.13, npr-8, gad-2, K08A8.16, K08A8.6, K08A8.13, K08A8.18, K08A8.10, K08A8.11, F48E3.9, F48E3.6, F46C8.16, pcyt-1, F26A10.22, F26A10.20, F27D9.10, F27D9.7, clik-2, K09F5.13, K09F5.6,
C47C12.9, ZK154.t2, ZK154.t5, sek-1, eef-1A.2, R03G5.8, nlp-101, C54D2.16, EGAP3.3, EGAP3.4, C39D10.5, C09C7.2, tnt-3, C14F5.7, C14F5.8, C18A11.4, dim-1, C18A11.11, C18A11.12, nssp-82, C17H11.1, C17H11.10, npr-28, F41D9.8, F41D9.14,
F08F1.t3, F08F1.18, spp-13, F08F1.t2, kin-9, F16F9.10, dpy-6, F16F9.6, F16F9.8, F16F9.11, F16F9.16, mec-10, T01B10.5, F18E9.1, H35N09.1, H35N09.2, F12D9.6, F12D9.8, F12D9.10, K09E2.3, R04E5.t4, R04E5.16, ifd-1, C06E2.5, D1009.8,
dylt-2, C48C5.8, C24A3.2, H08J11.12, B0563.7, F18G5.10, T20B5.2, T20B5.4, T20B5.5, pkc-2, E01H11.5, C23F12.9, B0272.4, ZK899.7, tba-8, ZK899.t1, ZK899.9, ZK899.10, nssp-86, rtkn-1, F49E2.t1, moc-5, C11E4.14, C11E4.7, C11E4.8,
C11E4.t1, F34H10.3, F34H10.7, C43C3.7, C43C3.11, F15G9.1, F36G3.3, pugs-5, R07B1.9, 21ur-12461, F21G4.5, C17G1.12, C17G1.14, ZC373.2, W07E11.7, T06H11.11, T06H11.6, T06H11.12, T06H11.16, T06H11.15, T06H11.20, oac-14, F09B9.8, C07A4.5, C07A4.6,
rnp-9, C07A4.9, C07A4.2, sex-1, F44A6.3, C32A9.6, C32A9.1, fipr-21, cnc-8, R07E3.6, efhc-1, ZC504.1, ZC504.12, C39B10.1, F14F3.7, syd-2, bet-2, F57C7.11, F57C7.13, M79.13, M79.9, M79.5, F11A1.13, T01C1.11, T01C1.5,
mbr-1, T01C1.8, sma-9, clc-4, plc-1, C05A9.12, T21E8.5, F47B10.11, F47B10.8, T21B6.8, T21B6.13, T21B6.16, T21B6.7, T21B6.12, ver-3, F59F3.6, mir-251, clc-1, lpr-6, lpr-5, W04G3.15, R08B4.6, R08B4.10, C05C9.13, C05C9.14,
C05C9.5, C05C9.8, C05C9.9, nlp-57, glam-5, pek-1, C35C5.10, frm-3, F52D10.10, sto-6, T04F8.t1, T04F8.15, T04F8.11, T04F8.7, C44C10.7, col-180, D1053.4, C40H5.15, C34E11.8, C34E11.10, C34E11.19, Y62H9A.8, C49F5.9, C49F5.3, tsp-20,
C15A7.7, W03G11.10, W03G11.12, W03G11.15, W03G11.17, W03G11.19, F57G12.3, F57G12.4, F57G12.11, C23H4.12, C23H4.9, E01G6.2, E01G6.5, W06D11.5, ceh-40, F42F12.t1, F42F12.4, srdf-2.1, F19H6.t1, F19H6.8, lin-2, T24D3.2, linc-142, T24D5.3, H36L18.5,
C02B4.11, C02B4.5, F16H9.5, pgp-14, F22E10.9, abf-6, C52G5.11, C52G5.12, K02A4.t1, K02A4.t2, K02A4.4, K02A4.9, C34E7.6, gmap-1, C05E7.t3, mff-1, vwa-8, K03A11.1, 21ur-14803, F17H10.7, mob-2, F09D5.5, F09D5.6, F09D5.7, F09D5.9,
F09D5.1, unc-9, skr-20, K09A11.1, R04D3.2, F46G10.4, ptr-24, C49F8.9, F02D10.6, col-183, F02D10.10, col-184, F15A2.14, H06A10.t1, H06A10.3, F18H3.4, F18H3.7, R01E6.2, R01E6.9, R01E6.13, R01E6.12, R01E6.17, F54B11.14, srf-5, acr-9,
C04A11.2, C04A11.8, K02D3.2, poml-1, F55F3.7, M03B6.4, T21H8.10, C04C11.1, C04C11.6, C04C11.9, C04C11.10, C04C11.13, C04C11.5, C33G3.13, R03E1.t1, R03E1.t2, R03E1.5, idhb-1, C37E2.2, K06G5.8, K06G5.9, cyp-13B2, E02H4.5, del-1, E02H4.9,
E02H4.2, irk-3, Y60A9A.5, M163.16, H01A20.4, C44H4.12, C44H4.8, C44H4.9, F33C8.4, sprr-2, epn-1, T04C10.8, T04C10.9, hex-5, Y70D2A.6, Y70D2A.5, F45B8.9, F45B8.19, mir-1829.2, slc-25A18.1, C18B12.11, seb-3, C18B12.4, C18B12.9, C18B12.14,
fbxa-96, H03G16.3, H40L08.3, R07D5.5, T10B10.8, phat-6, 21ur-13356, F46F2.9, C02D4.12, svh-5, pqn-36, flp-32, R03A10.8, R03A10.10, R03A10.12, gcy-36, H13N06.8, eat-20, H30A04.4, H30A04.5, H30A04.9, H30A04.8, C02C6.7, 21ur-15388, K09E9.11,
F59D12.2, ZK662.6, ZK662.5, ZK678.t1, ZK678.11, Y7A5A.1, Y7A5A.7, F53H4.7, C09G1.6, mboa-1, C30F2.2, C30F2.6, sgk-1, 21ur-12975, F52E10.t3, F52E10.10, F52E10.4, W09B12.3, W09B12.4, nssp-91, F38E9.4, nas-39, K05G3.1, T25D1.3, T27B1.5,
K08B5.8, cdh-9, cpg-19, C06G1.17, C06G1.8, tag-343, T21F2.3, linc-100, T01C8.3, fbxb-114, K02H8.3, mbl-1, K02H8.2, F35B3.8, F35B3.9, K09E3.2, B0302.5, T08G2.8, T08G2.9, T08G2.5, T08G2.6, T08G2.2, acdh-7, T25G12.15, F11C7.6,
crb-1, F11C7.8, mlc-1, tps-1, R106.8, F31A3.5, frpr-7, F39B3.4, lec-9, C16H3.3
